microRNA family: miR-652-3p
Species: Homo sapiens
Database: TargetScan Human 7.2
Method: predicted from conserved seed matches in 3' UTRs; 8mer sites are usually the strongest, then 7mer-m8 and 7mer-A1

Predicted targets whose best site is 7mer-a1 (2):
GGCX, TP53

Predicted targets whose best site is 7mer-m8 (9):
NXF1 KPNA1 RPL28 PRRX1 NPTN CAPZB UBE2I SLC35H1 HSD3B7

Predicted targets whose best site is 8mer (6):
HOXA10-HOXA9, HOXA9, ISL1, KCNB1, KCNN3, TNRC6A
